Compounds and their targets, Probes & Drugs
Organism: Homo sapiens

PD057179: OPRM1 (biochemical pActivity 7.83); OPRK1 (biochemical pActivity 5.95); OPRD1 (biochemical pActivity 5.76)
PL017: OPRM1 (biochemical pActivity 7.84); OPRD1 (biochemical pActivity 6.0); OPRK1 (biochemical pActivity 6.0)
TUAMINOHEPTANE: OPRM1 (biochemical pActivity 7.85); SLC6A2 (inhibitor)
DSLET: OPRM1 (biochemical pActivity 7.86); OPRD1 (biochemical pActivity 9.26); OPRK1 (biochemical pActivity 6.7)
PD185782: OPRM1 (biochemical pActivity 7.86; cellular pActivity 8.02); OPRD1 (biochemical pActivity 7.1; cellular pActivity 7.14); TACR1 (cellular pActivity 9.22)
PD057019: OPRM1 (biochemical pActivity 7.89; cellular pActivity 7.79); OPRK1 (biochemical pActivity 6.91; cellular pActivity 7.13); OPRD1 (biochemical pActivity 6.81; cellular pActivity 6.63)
?5,6-dichloro Brorphine: OPRM1 (biochemical pActivity 7.8; cellular pActivity 8.15)
H-Dmt-Tic-NH-CH2-Indl: OPRM1 (biochemical pActivity 7.92); OPRD1 (biochemical pActivity 9.82)
SN-28: OPRM1 (biochemical pActivity 7.94); OPRD1 (biochemical pActivity 9.85; cellular pActivity 10.33); OPRK1 (biochemical pActivity 7.92)
Valeryl fentanyl: OPRM1 (biochemical pActivity 7.95)
PD092508: OPRM1 (biochemical pActivity 7.96); OPRK1 (biochemical pActivity 6.14); OPRD1 (biochemical pActivity 7.82)
Tyr-Pro-Phe-D-Ala-Bn: OPRM1 (biochemical pActivity 8.06)
PHENAZOCINE: OPRM1 (biochemical pActivity 8.06); OPRK1 (biochemical pActivity 6.92)
H-Tyr-c[D-Orn-(D or L)Atc-Glu]-NH2: OPRM1 (biochemical pActivity 8.08); OPRD1 (biochemical pActivity 5.8)
PD057521: OPRM1 (biochemical pActivity 8.09; cellular pActivity 8.14)
MIRFENTANIL: OPRM1 (biochemical pActivity 8.12)
H-Dmt-Tic-D-Asp-NH-Ph: OPRM1 (biochemical pActivity 8.13); OPRD1 (biochemical pActivity 8.62)
MCL-183: OPRM1 (biochemical pActivity 8.15; cellular pActivity 7.61); OPRD1 (biochemical pActivity 6.64; cellular pActivity 6.64); OPRK1 (biochemical pActivity 9.1; cellular pActivity 8.32)
PD240869: OPRM1 (biochemical pActivity 8.22); OPRD1 (biochemical pActivity 7.21); OPRK1 (biochemical pActivity 7.54)
PD088578: OPRM1 (biochemical pActivity 8.22); OPRK1 (biochemical pActivity 5.56); OPRD1 (biochemical pActivity 5.74)
PD062451: OPRM1 (biochemical pActivity 8.28; cellular pActivity 7.68)
Tyr-Pro-Phe-D-Val-Bn: OPRM1 (biochemical pActivity 8.3)
PD185794: OPRM1 (biochemical pActivity 8.3); OPRD1 (biochemical pActivity 8.87)
PD092510: OPRM1 (biochemical pActivity 8.33); OPRK1 (biochemical pActivity 6.29); OPRD1 (biochemical pActivity 8.0)
Tyr-Pro-Trp-D-Ala-Bn: OPRM1 (biochemical pActivity 8.34)
MCL-144: OPRM1 (biochemical pActivity 8.35; cellular pActivity 8.89); OPRD1 (biochemical pActivity 8.38; cellular pActivity 8.38); OPRK1 (biochemical pActivity 9.69; cellular pActivity 9.69)
MCL-182: OPRM1 (biochemical pActivity 8.43; cellular pActivity 8.43); OPRD1 (biochemical pActivity 6.75; cellular pActivity 6.75); OPRK1 (biochemical pActivity 8.74; cellular pActivity 8.74)
DEPROTECTED COGENER OF M6G: OPRM1 (biochemical pActivity 8.46)
BUTORPHANOL: OPRM1 (biochemical pActivity 8.48)
PD179218: OPRM1 (biochemical pActivity 8.5); OPRD1 (biochemical pActivity 10.22)
Beta-hydroxyfentanyl: OPRM1 (biochemical pActivity 8.55)
Ac-RYYRIK-K-(NH2)-YRFB: OPRM1 (biochemical pActivity 8.56); OPRL1 (cellular pActivity 9.1)
PD092504: OPRM1 (biochemical pActivity 8.57); OPRD1 (biochemical pActivity 7.51); OPRK1 (biochemical pActivity 7.08)
PD183287: OPRM1 (biochemical pActivity 8.59; cellular pActivity 8.43); OPRD1 (biochemical pActivity 8.08; cellular pActivity 8.28); OPRK1 (biochemical pActivity 9.28; cellular pActivity 9.29)
Furanyl fentanyl (hydrochloride): OPRM1 (biochemical pActivity 8.6); OPRK1 (biochemical pActivity 6.74); OPRD1 (biochemical pActivity 6.65)
Morphine 6-glucuronide: OPRM1 (biochemical pActivity 8.63)
Tyr-Pro-Trp-D-Val-Bn: OPRM1 (biochemical pActivity 8.63)
PD184557: OPRM1 (biochemical pActivity 8.63); OPRD1 (biochemical pActivity 9.08); OPRK1 (biochemical pActivity 6.24)
Tyr-(R)-Aba-Gly-Phe-NH2: OPRM1 (biochemical pActivity 8.65); OPRD1 (biochemical pActivity 8.53)
Dermorphin: OPRM1 (biochemical pActivity 8.68; cellular pActivity 7.85); OPRD1 (biochemical pActivity 6.53; cellular pActivity 6.71); OPRK1 (biochemical pActivity 8.85)
